# MP:0001085 small petrosal ganglion

Organism: Mus musculus
Source: Enrichr library MGI Mammalian Phenotype 2017
Set type: genes associated with a phenotype

Genes (9):
Phox2a, Ntf3, Ntf5, Bdnf, Ntrk2, Ntrk3, Chrd, Nrg1, Gfra1
